Organism: Homo sapiens
Source: Probes & Drugs

Targets (8):
- ADORA1 (adenosine A1 receptor): biochemical pActivity 7.8
- ADORA2A (adenosine A2a receptor): biochemical pActivity 7.55
- ADORA3 (adenosine A3 receptor): biochemical pActivity 5.7
- GABRA1 (gamma-aminobutyric acid type A receptor subunit alpha1): biochemical pActivity 5.75
- KMT5B (lysine methyltransferase 5B): inhibitor; biochemical pActivity 7.6; cellular pActivity 6.58
- KMT5C (lysine methyltransferase 5C): inhibitor; biochemical pActivity 6.84; cellular pActivity 6.58
- OPRD1 (opioid receptor delta 1): biochemical pActivity 5.05
- TACR2 (tachykinin receptor 2): biochemical pActivity 5.39

Compound: A-196
